GO term: negative regulation of cell motility
Species: Mus musculus
Database: Gene Ontology annotations
Description: Any process that stops, prevents, or reduces the frequency, rate or extent of cell motility.
Identifier: GO:2000146
Synonyms: negative regulation of cell locomotion; negative regulation of movement of a cell
Parent terms: is a negative regulation of locomotion; is a negative regulation of cellular process; is a regulation of cell motility
Regulates: negatively regulates cell motility
Child terms with annotated genes: negative regulation of cell migration (332); negative regulation of cilium-dependent cell motility (4)
Aspect: biological process
Further genes annotated only to more specific terms: 334
Evidence codes: IBA biological aspect of ancestor; IDA direct assay; IEA electronic annotation; IMP mutant phenotype; ISO sequence orthology; ISS sequence or structural similarity

Genes annotated directly (14):
- Ap1ar (adaptor-related protein complex 1 associated regulatory protein): acts upstream of or within, IMP PMID:22689987 | involved in, IEA
- Ccdc125 (coiled-coil domain containing 125): involved in, IBA; IEA; ISO
- Cfl1 (cofilin 1, non-muscle): involved in, ISO; IEA
- Crk (Crk proto-oncogene, adaptor protein): involved in, IEA; ISO
- Ctnna1 (catenin alpha 1): acts upstream of or within, IMP (negatively regulates cell motility) PMID:22411810
- Fbln1 (fibulin 1): involved in, IEA; ISO
- Frmd5 (FERM domain containing 5): involved in, ISO
- Gata3 (GATA binding protein 3): involved in, ISS; IEA; ISO
- Nherf1 (NHERF family PDZ scaffold protein 1): involved in, IMP PMID:16456542
- Pin1 (peptidyl-prolyl cis/trans isomerase, NIMA-interacting 1): involved in, ISO
- Pin1rt1 (peptidyl-prolyl cis/trans isomerase, NIMA-interacting 1, retrogene 1): involved in, ISO
- Spint2 (serine protease inhibitor, Kunitz type 2): acts upstream of or within, ISO
- Tacstd2 (tumor-associated calcium signal transducer 2): involved in, IDA PMID:22194864
- Was (Wiskott-Aldrich syndrome): involved in, IEA; ISO
